# anal sphincter muscle(WBbt:0005798)

Organism: Caenorhabditis elegans
Source: WormEnrichr library Anatomic Associations WormBase 2018
Set type: genes associated with an anatomical structure

Genes (104):
smp-1, unc-89, hsp-16.41, pat-3, cah-4, mps-4, R09A8.5, cog-1, mec-6, arg-1, daf-14, ver-3, unc-45, hlh-8, unc-112, gon-14, clh-3, mig-6, hsp-16.1, srp-2, unc-53, unc-71, unc-52, ace-1, pept-2,
unc-87, nhr-206, cca-1, dig-1, unc-15, stn-2, pat-4, F41E7.6, hlh-2, hmbx-1, pat-6, lim-9, islo-1, dsc-1, mua-3, lev-11, unc-38, unc-68, ergi-2, rep-1, sgca-1, gly-18, gpa-2, zfh-2, pcm-1,
egl-36, snf-6, frpr-18, ZK795.3, pha-4, acs-20, ceh-18, lim-8, hsp-16.48, sph-1, madd-3, etr-1, pkc-3, acr-8, C29F5.1, myo-3, pcs-1, gly-19, itr-1, hsp-16.2, nhr-208, gsp-4, cle-1, snf-11, sgcb-1,
zig-6, mps-2, sca-1, mrp-5, nhr-207, unc-27, R12E2.7, uig-1, nhr-154, unc-50, blmp-1, slt-1, unc-32, aex-2, lgc-35, dpy-22, ari-1.1, T04A6.1, num-1, unc-63, cpn-3, T12D8.9, kin-18, unc-49, ctn-1,
dhs-5, tni-3, dhhc-10, cri-2
